microRNA set: intracellular pH elevation (GO:0051454)
Species: Homo sapiens
Database: miEAA, GO Annotations indirect mature

microRNAs (10):
- hsa-miR-101-3p
- hsa-miR-132-3p
- hsa-miR-144-3p
- hsa-miR-145-5p
- hsa-miR-223-3p
- hsa-miR-335-5p
- hsa-miR-433-3p
- hsa-miR-494-3p
- hsa-miR-509-3p
- hsa-miR-7-5p
